congenital disorder of glycosylation type IIo
Mus musculus, Alliance of Genome Resources disease annotations

A congenital disorder of glycosylation type II that has material basis in an autosomal recessive mutation of the CCDC115 gene on chromosome 2q21.1.

Identifier: DOID:0070267
Synonyms: carbohydrate deficient glycoprotein syndrome type IIo; CCDC115-CDG; CCDC115-RELATED CONDITION; CDG2O; CDG IIo; CDGIIo
Parent terms: is a congenital disorder of glycosylation type II; is a autosomal recessive disease
Evidence codes: IEA electronic annotation

Associated genes (1):
- Vma22 (vacuolar ATPase assembly factor VMA22): implicated via orthology, IEA based on VMA22 (Hsa), VMA22 (Sce)
